# PMC6436215-13073 2019 626 MOESM2 ESM.xlsx-PCM-NFKB1 NFKB1

Organism: Homo sapiens
Source: Enrichr library Rummagene transcription factors
Set type: gene sets mined from supplementary tables of open-access papers
Resource: https://rummagene.com/

Genes (199):
APOE, ARHGDIA, ARHGEF11, ARHGEF2, ASPA, ASS1, ATP6V1H, BCAS2, BECN1, BET1L, BIN1, CABLES1, CACNA1H, CACNA1S, CAMK4, CASP4, CASP5, CAST, CAV1, CCT7, CD22, CD44, CD96, CDC27, CDH3,
CDK2, CDK4, CDK6, CDK9, CEP290, CHD9, CHMP6, CHN1, CHPT1, CLDN1, CLNS1A, COL1A1, COL28A1, COL4A1, COL4A4, COL5A1, COPB2, COX6C, CRB3, CRHBP, CTSH, CTSL, CTSV, CXCL1, CXCL2,
CXCL3, CYP27A1, CYP2S1, DCXR, DDB2, DDX21, DEGS1, DICER1, DKK1, DNAJB1, DPH5, DSC2, DSG2, EGFR, EIF3A, EIF3D, EIF3I, EIF3M, ENPP3, EPHA1, EPHA3, ERCC6L, ESD, ESR1, ETF1,
FAS, FBXO5, FGB, FGF2, FGFR1, FOXG1, GAB2, GAB4, GALNT3, GCG, GEMIN2, GFRA1, GNB4, GRHPR, GRP, HNRNPDL, HS3ST4, HSPA9, HSPD1, HSPG2, IDH2, IFITM2, IFITM3, IL18, IL3,
IL6ST, INO80, IRAK2, ITGAV, ITK, ITSN1, KARS1, KCNS2, KDM4A, KDSR, KLF4, KPNA4, KRR1, KRT19, LPAR1, LRP1, LUC7L3, MAML1, MAP2K6, MAPK11, MAPK12, MCL1, METAP1, MGST1, MIS12,
MOV10, MRPL2, MRPS9, MTF2, MYH10, MYH6, MYH9, MYO1C, MYO6, MYSM1, NCOA3, NDUFV3, NECAP2, NF2, NOP53, NRG1, NSUN6, P2RY2, PARVA, PDGFRA, PFKFB3, PFKP, PGD, PIK3CD, PILRB,
PLXND1, POFUT2, PPA1, PPARGC1A, PPP1R15A, PPP3CB, PROK1, PSMB7, PSME1, RARS1, RCC2, REL, RGS16, RNF41, RPL19, RPL4, RPL5, SAP30, SDC1, SDC2, SFRP2, SHMT2, SI, SIRT4, SOCS3,
SOD1, SPTSSB, SRD5A1, STAT5B, STK24, TAF11, TAF12, TBPL1, THRAP3, TNFRSF17, TRPV6, UBA52, UBE2G1, UBXN1, UGT2B10, UGT2B11, UGT2B15, UGT2B17, UGT2B28, UGT2B4, UGT2B7, VCL, WNK2, YEATS2

Study: PMC6436215
